chloride transport
Aspergillus nidulans FGSC A4, Gene Ontology annotations

The directed movement of chloride into, out of or within a cell, or between cells, by means of some agent such as a transporter or pore.

Identifier: GO:0006821
Parent terms: is a monoatomic anion transport; is a inorganic anion transport
Child terms with annotated genes: chloride transmembrane transport (7)
Aspect: biological process
Evidence codes: IEA electronic annotation

Genes annotated directly (3):
- ANIA_06107 (chloride channel protein clcA): involved in, IEA
- ANIA_06311 (chloride channel protein): involved in, IEA
- ANIA_02308 (chloride channel protein): involved in, IEA

Further genes annotated to more specific terms (4):
ANIA_02251, ANIA_02730, ANIA_04478, ANIA_06909
